type 1 vasoactive intestinal polypeptide receptor binding
Mus musculus, Gene Ontology annotations

Binding to a type 1 vasoactive intestinal polypeptide receptor.

Identifier: GO:0031891
Synonyms: type 2 PACAP receptor binding
Parent terms: is a vasoactive intestinal polypeptide receptor binding
Aspect: molecular function
Evidence codes: IEA electronic annotation; ISO sequence orthology; ISS sequence or structural similarity

Genes annotated directly (2):
- Adcyap1 (adenylate cyclase activating polypeptide 1): enables, ISS; IEA; ISO
- Vip (vasoactive intestinal polypeptide): enables, ISS; ISO
